Gene list: Breast Neoplasms (part 1 of 3)
Species: Homo sapiens
Database: Harmonizome dataset CTD Gene-Disease Associations
Link: http://ctdbase.org/detail.go?type=disease&acc=MESH:D001943
Set type: disease
Association: gene-disease associations by manual literature curation
Measurement: association by literature curation

Genes (6823):
FBL, BCL2A1, ARTN, LPAR1, DDIT3, HOXB13, BRIP1, ENO1, EPB41L3, DKK1, CNR2, ADAM10, SETBP1, WNT10B, ATP7B, IL24, XRCC3, XRCC2, MEIS1, HES1, BCL2, SERPINB2, SERPINB5, WWOX, NAT2,
CLUL1, NOTCH4, NOTCH1, NOTCH2, NOTCH3, NMBR, IGBP1, MIR489, RIBC2, CYP2D6, CSF1R, RGS2, MRPS7, H1-2, YBX1, NCOA2, NCOA3, NCOA1, PGR, TYMS, NRCAM, EPOR, PTHLH, THEMIS2, HNRNPR,
C1QBP, HNRNPL, RAD54L, ABCB1, IFNB1, FOXM1, RELA, IGF1, ZEB1, SFRP2, SFRP1, SFRP5, KLK10, MRPL13, MRPL19, SNCG, MIR29A, NRIP1, FOS, IL1B, COMT, DSC3, SOD2, STAT5A, MIR214,
ABL1, HNRNPK, FASN, RPS6KB2, DNMT1, KRAS, ACVR1, RARB, PHGDH, CYP1A1, HSPA1B, MIR101-2, PDE2A, AHR, RB1, DLL1, FHL2, RAD51C, RAD51B, SYNE1, TNF, MIR342, MIR345, CST6, CMC2,
MIR10B, MIR10A, RNF115, TRERF1, IGFBP7, IGFBP5, MECOM, CLIC1, ABCG2, MFGE8, CCL20, LLGL1, KRT8, TFAP2A, PCDHGB6, ZNF365, ZNF366, H2AX, EDNRB, MIR429, HP, AURKA, CAV1, MRPS28, MRPS22,
MRPS23, MIR221, KRT18, PLA2G4A, CYP19A1, HMOX1, AGR2, BAG1, MME, GPER1, TANK, ETS2, MMP9, MMP2, MMP3, MMP1, SHMT1, JUN, SLC5A5, PIN1, MIR132, FGF10, APRT, NOS2, NOS3,
PARP1, TAFA4, PDGFA, KCNH1, SLC28A1, FOXP3, MIR24-2, GPNMB, GSTP1, IFNG, TGM2, BARD1, VPS39, ANGPTL4, HRAS, EFEMP1, DEPP1, HMMR, PRC1, HOXD11, CD109, LOXL2, ICAM5, NRG1, EEF1B2,
AFP, AREG, NR2F6, NR2F1, EIF2S2, SNAI2, HRG, SNAI1, CYP17A1, MAP3K1, TP53, TOP2A, FGF4, FGF3, LEP, RPL31, MIR200C, VEGFC, COTL1, CENPF, EZH2, ABCC1, PHB1, EPHB4, SLC2A10,
HIC1, RXRB, RAD51, MAP2K7, ETV4, NOP9, PTGS2, PTGS1, BMP4, BMP2, LBX1, FST, LGR6, CDKN1B, DLL4, BRCA1, BRCA2, TFRC, PDZK1, STC2, MTHFR, CCNE1, MIR205, MIR206, MDM4,
PAEP, BCHE, EVL, SLCO1B1, SPP1, CD74, NQO2, NQO1, ARRDC3, ELK3, PER3, MKI67, GPI, RPL23A, CYP1B1, FGFR2, FGFR1, CXCL3, CXCL2, CXCL8, UBE2C, BIRC5, EIF6, H2BC4, H2BC12,
SLC39A6, RBM3, CAT, SIRT1, TNFSF10, CCT5, CTNNB1, TNIP1, FABP7, MED12, RSPO3, TUBB3, RAF1, EFNA1, ESRRA, TFPI2, DPYD, TCL1B, NUDT2, HIF1A, NCOR1, REPS2, HADHB, WT1, CPT1A,
LEPR, RRAD, MIR146A, TERT, CASP7, CASP8, AKT1, AKT2, FTO, FOXA1, RALYL, ZEB2, PPARGC1B, UMPS, EMSY, MTDH, EXO1, PALB2, TMEM25, AKAP12, EGFR, JAG2, JAG1, ADAMTS1, CDH1,
CDH5, FGD5, MED28, ZC3H11A, BCAR4, BCAR3, CDA, LDHB, CFL1, COL7A1, NDRG1, SRC, MIR141, MIR145, MIR222, BAX, ATM, SLC67A1, ARHGDIA, ERBB2, NDUFS3, HHEX, DNMT3B, DNMT3A, PTEN,
E2F1, EEF2, ZNF432, SYNJ2, ACHE, PTPRD, TLE3, APC2, CLDN1, CLDN4, KIT, MIR200B, PIK3CA, MAL, CD40, PAK1, CUL5, MRPL9, LDHAL6B, GRB7, CYP3A4, CXCL12, IL6, DTX3, RB1CC1,
GDF10, GZMB, MIF, ESR2, ESR1, TBX3, GUCY1A2, AR, LSP1, EGF, CDKN2A, PABPC1, PPM1D, CHEK2, NFKBIA, IGF1R, STARD8, TOX3, METTL6, CSF1, CSF2, CSF3, RNF182, BMPR2, KDR,
GPX1, MIR126, CCND1, F3, ARAF, OCLN, THBS1, HSP90AA1, DAP3, RPS4X, RPS7, RPS6, RPS8, APOBEC3A, APOBEC3B, SLC2A5, SLC2A2, SLC2A1, STMN1, HEYL, HEY2, HEY1, SIM1, CADM1, PIM1,
FKBPL, GPX2, GPX4, MIR127, HPSE, STAT3, MT3, MTR, ALDOA, CDKN1A, CASP3, MAPK1, MAPK3, MYC, CCNB1, CASP9, BCL2L1, VEGFA, CDK2, CDK1, PCNA, MAPK8, GADD45A, CLU, TGFB1,
FAS, CYCS, GSK3B, EGR1, SOD1, CCNA2, CYP1A2, BAD, NFKB1, CEBPB, BID, EPHX1, ICAM1, CCL2, MDM2, CCND3, CDK4, NFE2L2, GSR, PPARG, BIRC3, XIAP, FASLG, COL1A1, CYP2E1,
GPX3, ATF3, MAPK14, MCL1, IL4, IL2, ALB, ID2, DUSP1, LHB, TIMP1, TIMP3, DDIT4, ACTA2, ABCC2, CEBPA, GDF15, TFF1, BIRC2, FSHB, VCAM1, MTOR, HSPA1A, HSPB1, IL1A,
ODC1, SERPINE1, TNFRSF10B, GSTM1, IGFBP3, IL10, MAP2K1, BAK1, GJA1, CFLAR, GCLC, IGFBP4, CCN2, HSPA5, UGT1A1, TIMP2, IRS1, NR3C1, CXCL1, CXCR4, ABCC3, CCND2, PLAU, STAT1, FN1,
VIM, SP1, RRM2, CCN1, CDC20, CD44, KLF4, CDC6, RPS6KB1, MSMO1, CD14, LPL, NR1I2, ERBB3, FABP4, INSIG1, GADD45G, PTTG1, FOXO1, BTG2, MGMT, EIF4EBP1, CD36, COL1A2, TK1,
SGK1, IGFBP2, ALDH1A1, POR, FHL1, MPO, SLC2A4, CDKN1C, SQSTM1, MBP, G0S2, SREBF1, GSTT1, BDNF, EDN1, MAPK9, APAF1, PRKCD, CDK6, PMAIP1, MMP13, SCD, APOB, CTSD, CTSB,
LCN2, DCN, TNFRSF1A, CHEK1, NR4A1, PLAT, IER3, MT2A, TFPI, RARA, BBC3, CCNB2, PIK3R1, ABCA1, HSPA8, CCL5, PPP1R15A, PECAM1, TXNRD1, BUB1, DIABLO, TGFB2, GADD45B, BCL2L11, MAP2K2,
SULT1A1, SLC3A2, CASP6, ASNS, KLF6, CCL3, S100A8, ABCC5, HMGB2, ATP1B1, ITGB1, PRL, SDC2, NEDD9, CXCL10, CRYAB, STAR, XDH, F2, EEF1A1, CYP11A1, MCM6, BNIP3, APP, SLC29A1,
AIFM1, ATF4, CDKN2C, CDC25C, HDAC1, BTG1, MDK, PTGES, F2R, FGF2, BUB1B, IKBKB, CCNE2, SLC16A1, CASP4, ARNT, KLK3, MGP, TP53I3, KIF20A, DUSP4, COL3A1, IL12A, IRS2, CDKN3,
TNC, IL18, MCM2, CALR, HGF, FOXO3, GHR, CCNG1, ASS1, NUSAP1, MCM7, IL1R1, LDHA, PPARGC1A, MCM4, PMP22, GLUL, PKP2, PPARA, TPD52L1, PHLDA1, ENPP2, SPARC, TNFRSF11B, CD9,
IGF2, NUPR1, AURKB, INHBA, GSN, HSD11B2, GFAP, LDLR, ANXA2, PTK2, PBK, ABCC4, S100P, XBP1, TPI1, FADD, PDGFRB, IFIT1, EMP3, G6PD, CITED2, DNAJB9, DUSP6, GSTA2, MT1A,
PLK1, SAT1, TNFAIP3, LMNB1, HPRT1, MTHFD2, CASP1, C3, EMP1, HSPE1, PCK2, INSR, RAMP1, PLOD2, CKB, TXNIP, SMAD3, TNFRSF12A, CREBBP, IL12B, EPHX2, TH, CREB1, PPARD, GSTA4,
SFN, ID3, LGALS3, KRT19, TRIB3, PLPP3, FOSL1, CDKN2B, IGFBP1, CTH, CHAC1, MYB, SLC11A2, NGF, CKS2, HSP90B1, VDR, ANXA3, UNG, CCNG2, SLC7A11, RXRA, ALPL, RUNX2, CP,
GH1, IRF1, RBP1, ENC1, CA2, TJP1, CA12, EPO, PDK1, PSAT1, MSH2, LTF, GAPDH, UCP2, NREP, PRKCA, GSTA1, ELOVL6, ALDH3A1, CDCA8, ADM, AKR1C3, PLAUR, CAPN2, TYMP,
KPNA2, KIF23, MAF, SELENOP, MCM5, TAGLN, PSRC1, TMPO, CASP2, TGFA, HMGCS1, GSTM3, ABCG1, DUSP5, TGFBR2, B2M, OLFML3, VWF, SOX4, NRP1, FDFT1, ACSL1, EGR3, SQLE, BMAL1,
CYP3A5, KLF9, ABCB11, NEK2, ELF3, PLK2, BCL6, PTX3, GSTM2, ANXA1, S100A4, PRNP, S100A9, GNRH1, MET, BCL3, SERPINE2, RBBP4, BNIP3L, HNF4A, RACGAP1, IDI1, CD38, NPM1, LIF,
BHLHE40, MMP7, PRLR, SLC2A3, GCLM, TSC22D3, PLIN2, ALAS1, MT1X, CYP7A1, RPL6, MYH10, AQP3, FKBP5, CEBPD, HSPD1, ME1, ITGA3, ACTB, HSD11B1, MCAM, SKP2, SLC20A1, UGT1A6, NOX4,
HSPH1, SOCS3, CENPA, VLDLR, ID1, SHBG, EZR, LGALS1, MKNK2, TF, CD24, IFIT2, ADD3, PDK4, PKM, CDC25B, TGFB3, SLC40A1, TM4SF1, SESN2, LOX, MAP1LC3B, NR1I3, FBXO32, SERPINH1,
WNT4, TRIB2, TLR4, GPC1, NME1, ZFP36L1, NOL3, MMP12, FAM107A, GRB10, ACKR3, TCF19, MAP2K6, ITGA5, MT1G, CYP2C9, SLC7A5, KLF5, FYN, HBEGF, HBB, MUC1, MAOA, CYP2B6, IGFBP6,
ISG15, RASD1, CENPU, WSB1, POLA1, ARG1, ITPR1, PHLDA3, KLHL24, MCM10, TNFSF11, NAMPT, LY6E, SESN1, FZD5, SPC25, PRKCB, PRKDC, TCF4, NDC80, FMO5, THBD, IL1R2, GSTA3, MGST1,
CKS1B, POSTN, AGT, GREB1, CRP, GRN, RELB, UGCG, INHBB, RRAS, TSC22D1, CYB5A, CTSH, CFB, S100A10, IL1RN, POU5F1, ITGA2, ALDH2, ANXA5, UHRF1, AQP1, TAP1, SLC27A2, PROM1,
CD86, DLGAP5, HBP1, RFC3, MAP2K3, HSPA9, SOX9, HMGCS2, GPT, NIBAN1, RGS10, DEK, IFI6, RAD51AP1, PRDX1, ASPM, KEAP1, HSD17B2, C1S, XRCC6, MYBL2, TPM1, TUBB, LMCD1, SPAG5,
TMEM97, CD68, OGG1, UGT1A8, XRCC5, S100A11, CSTA, CDC25A, COL18A1, ADIPOQ, PCK1, DHFR, MT1E, COL5A2, TRAF1, ACTG2, PHLDA2, POLE2, MAP3K8, ITGAM, TP53INP1, SRXN1, HPGD, EGR2, RGS4,
CCNF, SLC22A5, CXCL5, TMT1A, DIO2, ATP1A1, LITAF, CDH2, ZFP36, IFIT3, TTK, CDT1, CPE, SMOX, ABCD3, HMGA2, ANGPT1, DHRS2, CLDN7, PTGDS, ELK1, EIF2A, USP18, SMC4, PER2,
KLF10, HADH, CISH, AHRR, GEM, ACADVL, TNFSF9, WAS, POMC, KIF2C, GAL, TSHB, CDC42, NCF2, CHUK, IFITM1, SORT1, E2F2, MMP14, RASSF1, IL4R, JUNB, MAP2K4, DUSP10, ACACA,
TLR2, CCN5, HELLS, TUBA4A, TGIF1, QSOX1, FADS1, ERCC1, HIPK2, AXL, KRT17, TPX2, ID4, TRIP13, APOA1, IL5, SCARB1, CD52, ATF2, XRCC1, CTSL, RND3, ACSL3, LAMB3, RFC5,
PIK3R3, MIR21, PDGFRA, APOE, PER1, H2BC5, PCLAF, E2F8, NID2, EFHD1, IFRD1, TOB1, NR1H3, COL6A1, ACAA2, TPM3, SRD5A1, PIR, INS, LYN, COL6A3, SRM, DHCR24, HPCAL1, IL17RB,
PRDX2, MAD2L1, BMP7, EIF5, SPON1, ACOX1, UGT1A9, TNFRSF10A, IL33R, DNAJC9, ADRB2, GGT1, LIG1, ATF5, ROCK1, RHOA, HSF1, GATA3, H2AZ1, MYOF, TRIB1, APEX1, SHC1, RRM1, NFKB2,
SULF2, DFFA, MX1, JUND, BIN1, LGALS8, TGFBR3, GLI1, HOXA1, DST, EGLN1, GFRA1, EPCAM, GPAM, PPP1R3C, ECT2, ECI1, S100A6, EPAS1, RSAD2, CIDEA, HMGB1, ABCC6, WEE1, ALCAM,
ECH1, MARCKS, PON1, HMGCR, ACOX2, RRM2B, TUBB2B, H6PD, FANCI, DSC2, MXI1, GPRC5A, FLT1, CREM, PFKFB3, SCNN1A, MT-CO1, FEN1, SLC1A5, KCTD12, SOS1, WDHD1, CASP12, CDH11, SMC2,
GLIPR1, OAT, MAFF, RGS16, RORA, CYP4B1, HSPA4, LRIG1, NFE2L3, FABP3, PLA2G2A, UCP1, MELK, S100G, NAT1, PLA2G7, NES, BASP1, IRAK2, DUSP2, PRKCE, SULT2A1, ARG2, AKR1B1, MTUS1,
CAPG, PLK4, GLS, DACT1, DTYMK, MGLL, GSTM5, OPTN, STAT5B, DMBT1, KAT2B, TOP2B, ECE1, ITGA6, RBP4, DHRS3, AOX1, SFPQ, TAC1, FOSL2, GAS6, HSPA2, AKR1C1, TSKU, BLNK,
GSS, CFD, GNMT, SLC38A2, FBN1, FZD2, ACP5, RBPMS, RPS27L, ARL4C, PROCR, CKAP2, SLC16A3, ISG20, TFF3, GOT1, ACLY, ERRFI1, NFIB, NR1D1, COL4A1, SOCS2, KIF14, HNRNPH1, LXN,
TP73, CBR1, EVI2A, ADCY7, NFE2L1, LTBP1, GBP1, TNFRSF19, ANLN, CST3, FANCC, MYLK, NFIL3, PPIA, DAB2, BIK, VASP, GSTA5, CYP24A1, CDH13, SLCO2A1, CYP27B1, CSK, GCH1, COL2A1,
BGLAP, P4HB, FANCG, CBX5, HDAC4, DGAT2, CDKN2D, STK17B, NPPB, SMAD2, UGT1A10, CDCA3, EGLN3, ANPEP, UPP1, H4C8, STK17A, FAM110B, MACF1, RHOBTB1, GUSB, VDAC1, STIP1, SLC1A2, NCF1,
PDGFB, ITGAV, OLR1, WNT5A, LPIN1, VCAN, PDIA3, PMEPA1, GPSM2, UCHL1, PTP4A1, SMAD7, LCK, CD69, RFC4, BCL2L2, MYLIP, C1QB, HHIP, ANGPTL2, FXYD3, MYO6, DNAJB4, CYP2A6, RAD50,
HERPUD1, E2F3, SCD5, ZMAT3, IL7R, PLD1, HSD17B1, ATP5F1B, KIF15, IER5, CSRP2, TOP1, SYNGR3, COX17, ATXN3, OAS1, BST2, FABP5, GCNT2, FCER1G, MAP4K4, SOX18, PPP3CA, ZWINT, CAPN1,
CGA, TAT, PLSCR1, PLEKHA2, PROS1, ATP5F1A, CD55, SLC22A7, GJB2, ALDOC, ALAS2, MXD1, NR2F2, FDPS, MAPT, CYLD, TNFRSF11A, IFI30, APLP2, APOC1, NPY, SLC22A1, IL11, EP300, CYBA,
TSPO, ALDH1A3, SORBS1, DBN1, SLC16A6, RERG, ECM1, LTBR, FGF7, ACAT2, CLGN, SELL, TSPAN8, RRS1, GBP2, CENPE, SOCS1, ACO1, MSH6, H19, ARL6IP5, RHOB, LUM, APLN, SRGN,
PFKP, PF4, GHRL, H4C3, CD48, RSRP1, PELI1, FADS2, SELE, UBC, TKT, SLC1A3, RGL1, PRIM1, KYNU, FBXO5, SRSF1, LIMCH1, KIF4A, CD80, OSBPL1A, PDE4B, WFDC2, GPAT3, DBP,
RAD23B, DAPK1, GSTO1, IL6ST, ACE, HSPB8, FRZB, SET, STX3, STS, BECN1, KRT5, ATP2A2, UGT1A7, ORM1, DEDD, STEAP1, PDCD4, CX3CL1, EMP2, PLAAT3, TCF7L2, CCPG1, BLVRB, DUT,
KRT80, NCAPG, MALAT1, EFNB2, TFAM, TIPARP, PRKCZ, SOD3, ALAD, GAP43, DPP4, PIGA, GSTM4, EBP, SLC39A8, ANTXR1, CXCL9, RET, NEXN, PTPRE, FIGNL1, CD4, FCGR2A, IFI35, LTBP2,
SATB1, CDCA5, SLC27A1, PNRC1, TPD52, IVNS1ABP, LAMA3, LAMA5, RAB31, NFKBIB, SPHK1, CKM, ACO2, STAT6, COL5A1, PAPSS2, SLC25A4, TTC39C, NASP, KDELR3, SRPX, SLC31A1, CD40LG, ASPH, ZBTB16,
UGT2B17, SYNCRIP, NFAT5, PDK3, CRKL, PTPRR, G6PC1, ACADM, LBP, SYBU, SPSB1, COL11A1, MGST2, NCAM1, GMNN, AHNAK, RUNX1, CYP26A1, CPEB2, ABLIM1, YPEL2, KLF2, SELP, PGK1, BTG3,
TNFRSF21, CD59, P4HA1, ALDH3A2, F2RL1, APOD, TNFRSF9, SLPI, GSTK1, PNPLA2, RGS1, H2BC21, EIF1, MT-CO2, SLC25A1, FTH1, DNAJB1, RASL11B, SLC7A8, SLC38A4, ARRDC2, CD151, GPD2, XPA, BCAT1,
LIFR, GTSE1, COQ8A, ASF1B, ITGB2, GLRX, ANKRD37, ATF1, BCL10, MATN2, PDLIM3, DEPDC1B, NDUFS8, DAD1, SEC62, GOLGA8A, EEF1A2, TUBB6, LIMA1, TRIM16, AQP9, NEFM, ACTG1, HDC, SERPINA3,
NINJ1, CLDN3, IL7, CRH, SLC30A1, MCM3, NR4A2, CES1, PGD, COX5B, GLDC, TRIM2, CHI3L1, PCDH7, EREG, SDC4, YWHAE, GPD1, CEACAM1, ERN1, RPA3, CDC45, GAS2L3, CEP57, DEPTOR,
DVL1, WARS1, MAP4, P2RX4, DKK3, SULF1, SLC19A2, PCOLCE, TYROBP, HOXA10, HLA-G, ABCA12, MRC1, STAT2, ITGB4, IL15, ATP2B1, FOXA2, MAP2, HSD17B4, SLC19A1, MAP3K5, NBL1, PITPNC1, DFFB,
MMD, LRRFIP1, PPP1R2, OLFM1, CIRBP, LAMC2, PSMD12, PFKL, CD8A, LOXL1, CNN1, LAMC1, FOXQ1, SORL1, BLM, BGN, KLK6, DIAPH3, ELN, TSC2, OSMR, SULT1E1, SLC1A1, KLK2, NANOS1,
ATAD2, ATP5PO, TRAF4, TNS3, FBLN2, ARF1, HDAC2, PDLIM7, MYH7, PRDX6, DHCR7, HK2, SELENBP1, PTGER4, SERPINB8, CRABP1, NCOA7, CENPI, YPEL5, PSAP, SERPINF1, SFTPB, HAS2, TNFAIP6, MR1,
ATP5ME, IL32, SLC44A4, RAC1, PTPN6, ATP8B1, CSRP3, SOX2, CYP2S1, IL23A, SLC39A14, FGFR4, ADH1A, MVP, NFIA, SDS, RASGRP1, EIF3A, RHOU, FSCN1, POLA2, DTL, RUNX3, EIF2AK3, CHPF,
CCNA1, MGST3, NT5E, RPSA, CYP2C8, JAK2, RAB27B, CPD, MBNL1, HAMP, HAL, NPPA, DSE, RGS20, NHERF1, FMO3, PPIF, ITGB6, DYNLL1, TNFAIP8, ANGPT2, ESPL1, GINS2, NFKBIZ, TMTC2,
CNN2, COX7A2, MLLT3, SASH1, CAMK2N1, NET1, EPS8, PTPRK, FABP1, UGT1A3, GCK, COX6A1, ALDH6A1, TMEM158, MYL1, TIPIN, ACOT1, CXCL14, SLC1A4, AK2, SLC7A2, PPL, ANKRD1, PA2G4, CACNA2D1,
FZD7, CRIP2, HTRA2, TCIM, ALPK2, FPR1, DOK4, PHF19, CTSK, F5, GSTT2, NR5A2, THY1, AMPD3, TPM4, OSGIN1, HNRNPA2B1, LTB, MMP16, SRI, CLIP4, EHHADH, NFATC1, LGALS3BP, NCAPH,
TRAF2, IDH3A, TTR, OIP5, N4BP2L1, HOPX, F13A1, GSPT1, KIF11, CDCA7, ANK3, ARHGDIB, EIF5A, CCL4, CAMK2D, IL13RA1, SHCBP1, ACSL5, GJB1, REV3L, SMTN, IRX3, PALS2, SMURF2, DRAM1,
FOXO4, DEPDC1, ENO3, KCNA5, PRKD1, IKBKG, HMGA1, TYRP1, P4HA2, FAM107B, RCAN1, SPTAN1, NID1, CXADR, DDB2, ETV5, IFNA1, NR5A1, CDCA2, DCLK1, NOLC1, CPT2, ADIPOR2, BAG3, SLC22A3,
NR1H4, COX6A2, BSCL2, TFAP2C, DES, LSR, NOP56, CDK5R1, CSE1L, SACS, L1CAM, YWHAQ, NT5DC2, MAP3K6, PTPN13, FAM111A, PELO, FILIP1L, IGF2R, TFDP1, SHH, PGF, AVP, JAK1, REL,
CYP3A7, LEF1, MRPL49, ATP9A, NTS, FTL, BOK, CTNNA1, ENDOG, MT1F, COL12A1, RAC2, BSG, PDLIM1, H2AC6, SLC25A10, PAM, ITGB3, ENO2, CRABP2, NUCB2, VAV3, SIAH2, GRINA, PDCD5,
SNX10, BCR, HEPH, PGPEP1, MOK, KRT6A, UBL3, KANK4, MFNG, RAN, APC, PLCB1, PLPP2, SLC10A1, FAM13A, DNAJA1, PRSS23, PTGER2, UBE2T, VCL, NDRG2, COX5A, LMNA, FANCD2, CNN3,
PPP1R10, EEIG1, PLLP, BMP2K, SP100, MFAP2, RGCC, SERTAD1, ARHGAP19, RGMB, CANX, TUBA1A, EIF4E, ADAM17, RFC2, EXT1, ARHGEF2, ACADL, CSNK2A1, RASSF4, TALDO1, ATR, TRIM63, INSIG2, C1QA,
DDC, NCAPG2, BAMBI, NOCT, ANG, ATP6V1A, IRF9, CDC34, HNRNPA1, GART, HSD17B11, CAVIN3, SKAP2, FZD1, PERP, PPBP, RBBP8, DLC1, CPT1B, ETS1, IRF7, ACTA1, GASK1B, PLEKHO1, MLPH,
TBL1X, FMOD, PHF11, PTPN11, PLK3, HTRA1, NFIX, SNCA, ROCK2, SLC4A4, TMSB4X, IHH, TDO2, SERPINB1, KISS1, ARL4D, UCK2, HSP90AB1, NR4A3, CYP27A1, SPTBN1, NRF1, TXN, TACC3, UCP3,
GSDME, GARS1, IFI44, E2F7, TGFBI, GDNF, HSD3B1, FUS, CALD1, CTPS1, FMO2, SLCO4C1, RIPOR2, AIF1L, KITLG, FAM43A, TMEM47, HOXA5, RNF19B, ROBO1, NDUFV1, SRPK1, NUCLEOLIN, S1PR1, RAB8B,
DDAH2, HMGN3, KRT23, SPINK1, S1PR3, STIL, UGT2B15, IL17A, FGF1, PPIB, COL6A2, TNFRSF25, AGRN, RPS3A, DDIT4L, ARPC1B, ST3GAL1, DUSP8, TNNC1, CHAT, DBI, ADA, FKBP4, PTGIS, TNFAIP2,
RPS19, GNAS, FGB, HSD3B2, GRIN1, HSPA1L, AK4, PTPN1, FCGR2B, SLC12A2, CCR2, CADPS2, XAF1, ARHGEF3, CLTC, ACP3, GABARAPL1, FOXN3, RGS17, MN1, ADAMTS4, KDM4B, SPRY1, PCSK6, KRT14,
DBF4, SLCO4A1, SLC25A5, STK39, MAP1B, VRK1, QKI, ATP7A, ACACB, CEBPG, RBL1, AKIRIN2, SVEP1, CALCA, PROC, DCT, CRISPLD2, PLA1A, FOXP1, CHPT1, CSNK2A2, TNS1, GRB2, TMPRSS2, PTGER3,
COX4I1, EEF1D, B4GALT1, TYRO3, ARID5B, LBH, CABLES1, ARHGAP18, CCR5, RBM24, SYNPO, ZMIZ1, PCP4, EHBP1, TIMM23, PRKAA1, NR1D2, UBD, NOD1, ABHD11, DDX3Y, CTSC, HSD17B3, GUCY1B1, FBLN1,
PIK3CD, CPS1, COL4A2, IDE, EMB, PLA2G12A, TFDP2, PYGB, SON, ALDH4A1, TOPBP1, FRAT1, PLD3, EPHA4, CHCHD10, CALB1, SDF2L1, PAWR, MYBBP1A, XPC, CYBB, NUF2, EIF4EBP2, BMP5, CD63,
SHISA2, ESPN, UQCRFS1, FOXC1, ELOVL5, KRT7, FSTL1, MRE11, HSPA4L, CDO1, SH3KBP1, GLB1, KRT15, MAPK12, PFKFB4, PTPRG, RPL17, RECQL4, PPM1A, ELOVL3, STAMBPL1, COPB2, SH3BGRL3, NUAK1, TM6SF1,
ST3GAL2, STC1, RPS6KA3, SAMD9, ALPG, EDA2R, TUBD1, RXRG, NBN, RAMP2, EIF4G1, PRODH, PALLD, OPA1, COL14A1, CDK2AP2, PIK3C2A, NDUFB2, RBM14, E2F5, LTBP4, MAFB, DNAJC3, PTCH1, CYP26B1,
CYP7B1, MLH1, GNAI2, CYFIP2, DAPK3, GULP1, ARRB1, FLNC, OXCT1, SDCBP, NKX3-1, PTPRO, ELOVL2, RCAN2, KLHL23, CAB39L, PDIA6, PKDCC, E2F6, SDC1, ISYNA1, SIRPA, PRKACB, BDH1, H3-4,
PYGM, VTN, GBE1, ZBTB20, MIR22HG, SLC39A11, SLC6A3, PRRC2C, SLC7A1, MAPKAPK2, TUBB2A, PIMREG, BEX3, SLC31A2, CAMK2G, CD81, PMS1, SPINT2, G2E3, FUCA1, CHRNE, CARD10, ELF1, RHOBTB3, MYOG,
GRIN2B, FMO1, GAB1, RECK, SCPEP1, ERCC6L, KNSTRN, NME4, IDO1, SEMA3C, NCAPD2, NPC2, ERCC5, GAS1, SERPINC1, ZNF552, HSD17B7, AKR1C2, SLC6A6, SLC6A8, NEFL, RBL2, OSBPL10, FAM110C, MFAP5,
SKIC8, CYP2C19, PDSS1, INPP4B, SPATA7, KANK1, RNF145, PNKD, GFI1, PKMYT1, SAMD9L, OTUD1, PPIC, AMD1, H2BC9, TENT5A, CCN4, COLEC12, KLF13, LAMA4, TFF2, PRIM2, LAMP3, SLC16A10, RANBP1,
HSDL2, MYO5A, PEX11A, OXTR, CROT, RND1, SLC25A20, CD47, ATRX, ZFAND2A, SLC22A8, NTRK2, KIF1B, HOMER1, AIF1, AK1, HSD17B10, RPS6KA1, KIF20B, PRMT1, MYCN, HEXB, SERPINB9, RIPK2, HNRNPU,
SP3, BMP1, DDX17, SOAT1, IL13, CALM1, MAOB, ABCA5, ASGR1, TSHZ1, PSD3, ST14, MLLT11, SMPDL3A, TINF2, CXCL16, AKR7A3, GAD1, UBE2J1, CITED4, CD37, GALT, SLC39A7, CHTF18, TNFSF14,
SEPTIN4, PLEKHA5, HCFC1R1, GNB4, CTHRC1, RBM17, SERTAD4, MAPK10, GLUD1, OGT, SOX17, CLEC3B, SLC22A2, AGO2, FADS3, STEAP4, SPRR1A, HBA1, SOX11, PSMC3IP, ITPR3, POLD4, TRIM24, GNB2, ATP5MC3,
HMGN2, CTNNAL1, GPR137B, SMOC2, PAK3, CTSS, CBR3, PSMB5, LRP1, SCHIP1, PBLD, IGSF1, PXDN, B3GNT2, RFTN1, IFNAR2, NELL2, SMOC1, MED13L, CXCL11, PODXL, MARS1, CDS1, GIPC1, NOS1
